Organism: Mus musculus
Source: Gene Ontology annotations
Aspect: molecular function
Evidence codes: IEA electronic annotation; ISO sequence orthology

Genes annotated directly (3):
- Agtr1a: enables, ISO
- Ace (angiotensin I converting enzyme): enables, IEA; ISO
- Agtr1b: enables, ISO

Further genes annotated to more specific terms (1):
Adrb2

GO term: bradykinin receptor binding
Binding to a bradykinin receptor.
Identifier: GO:0031711
Parent terms: is a G protein-coupled receptor binding
Child terms with annotated genes: B2 bradykinin receptor binding (1)
